# congenital nonspherocytic hemolytic anemia 5

Organism: Saccharomyces cerevisiae S288C
Source: Alliance of Genome Resources disease annotations
Evidence codes: IEA electronic annotation

A congenital nonspherocytic hemolytic anemia that has material basis in homozygous or compound heterozygous mutation in the HK1 gene, which encodes a form of hexokinase, on chromosome 10q22.

Associated genes (5):
- EMI2 (putative glucokinase): implicated via orthology, IEA based on HK1 (Hsa)
- GLK1 (glucokinase): implicated via orthology, IEA based on HK1 (Hsa)
- HXK1 (hexokinase 1): implicated via orthology, IEA based on HK1 (Hsa)
- HXK2 (hexokinase 2): implicated via orthology, IEA based on HK1 (Hsa)
- NGK1 (hexokinase): implicated via orthology, IEA based on HK1 (Hsa)

Identifier: DOID:0051006
Synonyms: CNSHA5; HEMOLYTIC ANEMIA DUE TO HEXOKINASE DEFICIENCY; Hexokinase Deficiency Hemolytic Anemia; Nonspherocytic Hemolytic Anemia, due to Hexokinase Deficiency
Parent terms: is a autosomal recessive disease; is a congenital nonspherocytic hemolytic anemia; is a inherited metabolic disorder
